# Testis somatic cell, Testis

Organism: Homo sapiens
Source: CellMarker 2.0
Tissue: Testis
Condition: normal

Marker genes (1):
- THY1 (Thy-1 cell surface antigen): experiment (PMID 25038247)

Cell Ontology: CL:0002371
Papers: Testicular niche required for human spermatogonial stem cell expansion. Stem cells translational medicine 2014 (PMID 25038247)
